Gene set: gsta2
Species: Homo sapiens
Database: Harmonizome dataset GeneRIF Biological Term Annotations
Description: glutathione S-transferase alpha 2. Cytosolic and membrane-bound forms of glutathione S-transferase are encoded by two distinct supergene families. These enzymes function in the detoxification of electrophilic compounds, including carcinogens, therapeutic drugs, environmental toxins and products of oxidative stress, by conjugation with glutathione. The genes encoding these enzymes are known to be highly polymorphic. These genetic variations can change an individual's susceptibility to carcinogens and toxins as well as affect the toxicity and efficacy of some drugs. At present, eight distinct classes of the soluble cytoplasmic mammalian glutathione S-transferases have been identified: alpha, kappa, mu, omega, pi, sigma, theta and zeta. This gene encodes a glutathione S-tranferase belonging to the alpha class. The alpha class genes, located in a cluster mapped to chromosome 6, are the most abundantly expressed glutathione S-transferases in liver. In addition to metabolizing bilirubin and certain anti-cancer drugs in the liver, the alpha class of these enzymes exhibit glutathione peroxidase activity thereby protecting the cells from reactive oxygen species and the products of peroxidation. [provided by RefSeq, Jul 2008] (NCBI Entrez Gene Database, 2939)
Set type: biological term
Association: gene-biological term associations from literature-supported statements describing functions of genes
Measurement: association by literature curation

Genes (7):
GSTA1, GSTA2, GSTM2, GSTO1, GSTO2, GSTP1, GSTZ1
